Cell type: IgM memory B cell, Brain
Species: Homo sapiens
Database: CellMarker 2.0
Cell Ontology: CL:0000971
Papers: Multiplexed imaging of immune cells in staged multiple sclerosis lesions by mass cytometry. eLife 2019 (PMID 31368890)
Tissue: Brain
Condition: normal

Marker genes (4):
- CD38 (CD38 molecule): experiment (PMID 31368890)
- CD40LG (CD40 ligand): experiment (PMID 31368890)
- Igκ/Igλ: experiment (PMID 31368890)
- PTPRC (protein tyrosine phosphatase receptor type C): reported as CD45; experiment (PMID 31368890)
